Organism: Bos taurus
Source: Gene Ontology annotations
Aspect: molecular function
Further genes annotated only to more specific terms: 811
Evidence codes: IEA electronic annotation

Genes annotated directly: enables, IEA (13):
- BCKDK (branched chain keto acid dehydrogenase kinase)
- CDS1 (CDP-diacylglycerol synthase 1)
- CDS2 (CDP-diacylglycerol synthase 2)
- CKB (creatine kinase B)
- CKM (creatine kinase, M-type)
- CKMT1A (creatine kinase, mitochondrial 1A)
- CKMT2 (creatine kinase, mitochondrial 2)
- FCSK (fucose kinase)
- FPGT (fucose-1-phosphate guanylyltransferase)
- GNPTAB (N-acetylglucosamine-1-phosphate transferase subunits alpha and beta)
- PIGO (phosphatidylinositol glycan anchor biosynthesis class O)
- UAP1 (UDP-N-acetylglucosamine pyrophosphorylase 1)
- UAP1L1 (UDP-N-acetylglucosamine pyrophosphorylase 1 like 1)

GO term: transferase activity, transferring phosphorus-containing groups
Catalysis of the transfer of a phosphorus-containing group from one compound (donor) to another (acceptor).
Identifier: GO:0016772
Parent terms: is a transferase activity
Child terms with annotated genes: kinase activity (684); phosphotransferase activity, alcohol group as acceptor (634); phosphotransferase activity, carboxyl group as acceptor (3); phosphotransferase activity, nitrogenous group as acceptor (8); phosphotransferase activity, phosphate group as acceptor (29); diphosphotransferase activity (4); nucleotidyltransferase activity (114); phosphotransferase activity, for other substituted phosphate groups (19); phosphotransferase activity, paired acceptors (1); glycogen synthase activity, transferring glucose-1-phosphate (1)
